Signature: Bladder_Liang02_2genes
Species: Homo sapiens
Database: GeneSigDB
Description: Table 2a Down-regulated genes altered >4 fold after 5-Aza-CdR treatment of the T24 tumor cell line
Tissue: Bladder
Study organism: Human
Platform: Affymetrix array (custom)
Source paper: PMID 11861364, Table2b1

Genes (1):
- KRT15 (keratin 15)
